GO term: CDP-diacylglycerol-inositol 3-phosphatidyltransferase activity
Species: Rattus norvegicus
Database: Gene Ontology annotations
Description: Catalysis of the reaction: myo-inositol + CDP-diacylglycerol = 1-phosphatidyl-1D-myo-inositol + CMP + H+.
Identifier: GO:0003881
Synonyms: phosphatidylinositol synthase activity
Parent terms: is a CDP-alcohol phosphatidyltransferase activity
Aspect: molecular function
Evidence codes: EXP inferred from experiment; IBA biological aspect of ancestor; IDA direct assay; IEA electronic annotation; ISO sequence orthology

Genes annotated directly (1):
- Cdipt (CDP-diacylglycerol--inositol 3-phosphatidyltransferase): enables, EXP PMID:3032971; IDA PMID:7998949; IEA; IBA; 1 more
